hyperferritinemia-cataract syndrome
Rattus norvegicus, Rat Genome Database disease ontology annotations

A syndrome characterized by elevated circulating levels of ferritin without iron overload and early onset cataracts that has material basis in heterozygous mutation in the iron responsive element in the 5-prime noncoding region of FTL on 19q13.33.

Identifier: DOID:0111256
Synonyms: Bonneau-Beaumont syndrome; dominant hyperferritinemia and cataract; hereditary hyperferritinemia-cataract syndrome; hereditary hyperferritinemia with congenital cataracts; HHCS; HRFTC
Parent terms: is a autosomal dominant disease; is a syndrome; is a cataract; is a Hyperferritinemia
Evidence codes: ISO sequence orthology

Genes annotated directly (2):
- Eya1 (EYA transcriptional coactivator and phosphatase 1): ISO from ClinVar PMID:25741868
- Ftl1 (ferritin light chain 1): ISO from CTD; ISO from OMIM; ISO from ClinVar PMID:10383191; 2 more
